hsa-miR-206
Homo sapiens, Harmonizome dataset TargetScan Predicted Conserved microRNA Targets

Link: http://www.targetscan.org/cgi-bin/targetscan/vert_70/targetscan.cgi?mirg=hsa-miR-206
Set type: microRNA
Association: target gene-microRNA associations predicted using conserved miRNA seed sequences
Measurement: association by computational motif search

Genes (777):
IP6K2, EIF1AX, CAGE1, PDE7A, MAL2, GPR137C, ARK2C, HELZ2, SCAF11, GCH1, HNRNPU, IGF1, HS3ST3B1, SFRP1, NRP1, GPD2, CEBPZ, GNPDA2, NXT2, SMIM14, SLC71A1, MYO15A, E2F5, TMEM178A, TRANK1,
RIT2, SLC44A1, RASA1, ARCN1, MXD1, TPM3, BAG4, ATXN1L, SRSF9, NDRG3, SRI, UBE4A, FYB1, FNDC3B, TACR1, PAX3, PLPPR4, TMSB4X, MMP8, FBXL14, CD2AP, CLTC, TIGD6, TRIM2, ASH2L,
FNDC3A, TMEM243, MBLAC2, AZIN1, MR1, SEPTIN2, ANXA4, EDN1, GJA1, ZNF280C, TMSB4XP8, MON2, NEXMIF, TNKS2, MAP4K3, ANXA2, FN1, CERT1, MAB21L1, NBEA, MSANTD2, MIPOL1, STC2, GPR6, MCHR1,
VAMP4, CTTNBP2NL, METTL21A, MATR3, SNX2, CREM, PDCD10, OSBPL7, HMGCR, RSBN1, RNF213, CHM, ADPGK, NUCLEOLIN, OTX2, ADAR, NELFCD, HACD3, ACER2, PALS1, HOXB4, HACE1, HMGN1, ETS1, EFNB2,
RAB5A, CEP44, CORO1C, KMT2E, UST, UBE2H, RALGAPA1, ANKRD29, RNF145, MEOX2, NT5C2, HSP90B1, API5, SKIDA1, SNED1, SLC29A3, TWF1, ANKIB1, FRS2, SPRED1, MOG, WDR48, PIRT, WIPF2, USP33,
PCDH17, CLCN3, ZNF280D, SPTBN1, SLC25A36, PEX26, DCAF12L1, NAMPT, BSCL2, TSPAN4, HYCC1, SETBP1, SEC23B, SLC25A30, GLCCI1, UNC50, TPPP, PLEKHA7, ANKRD34B, TPM4, PTPRG, C2orf69, ARIH1, TTC3, CAAP1,
KCTD10, SYN3, C2CD5, RARB, ZNF827, PPIB, PGD, BMPR1B, UNC119B, KTN1, CNN3, SOWAHC, IPMK, NAP1L5, MECOM, FUBP1, MYLK, CYB5B, SMARCB1, SLC5A3, ZNF26, DDX5, BET1, LASP1, SF3B3,
GLIS2, EPB41L1, SLC15A2, ARL10, FNBP1L, CCDC149, KCNIP3, SNAP25, TAL1, SPHK2, UTRN, PGM2, RAB43, SLC7A11, ZFP36L1, TBC1D15, NOL4L, NALF1, KIF2A, ZBTB4, GNE, PHAX, CPEB1, RSBN1L, TNS3,
PHF6, MINDY2, WDR1, MMD2, SEC22B, TBP, ATP6V1A, RRBP1, SMG7, LRRC8A, BDNF, DHX15, TNPO2, KANK4, NANP, MYEF2, CITED2, SLC22A15, CPED1, HOOK1, KCNA5, SLC38A3, TRAPPC3, STARD7, PABPC4L,
CCSAP, MPZL1, ARFIP1, HSPD1, PPP4R3B, ADAMTSL3, SH3PXD2B, YWHAZ, PTPRK, ZNF24, DICER1, UBN2, ELOF1, UHMK1, TMCC1, RIMOC1, DGKZ, RSPO3, SULF1, MMD, ADGRA3, MAP1A, GDAP1L1, ATG13, SACK1A,
SLC25A22, PDGFA, MIER1, ABHD2, SNX13, LCOR, TAGLN2, C1RL, TRHDE, HNRNPA3, TSPOAP1, NAB1, THAP12, NET1, SEC63, BCL11A, SRSF1, EIF4E, ASPH, MET, BCL7A, SPTLC3, ISY1-RAB43, RNF38, TRA2B,
SLC16A6, PHF24, PHLDA1, RNF111, MIMS2, ZMAT3, MNT, ZNF580, TMED5, HCN1, THBS1, AKAP11, TTC7B, TGIF2, BPNT1, HEYL, ANO1, SH3BGRL3, JARID2, CXCL11, HNRNPK, RFLNB, GIT1, NR4A2, CACNA2D4,
C9orf152, PIP4P1, CORO1B, MAPK3, ZBTB6, MAP3K1, PICALM, MAN1C1, RNGTT, CDK14, DLG2, ZNF217, MTSS1, SLC10A7, SPEG, CERS2, ANP32E, NINJ1, JOSD1, STK39, SMAP1, PRKCE, MEX3C, MYO6, SFPQ,
PDIK1L, FERRY3, TTPAL, CBL, SRGAP2, COL19A1, GALNT4, CALM2, BACH2, STX6, CDC42SE1, POC1B-GALNT4, DLG4, AKAP12, NDFIP2, PLEKHM1, NKAPD1, BOLL, XPO6, TMEM135, MED1, DKK1, G6PD, PREX1, CHST11,
EPB41L4B, BTAF1, EAF1, AP3D1, STUM, COMMD2, PLEKHO2, COIL, JUND, H3-3B, SAFB2, CPLX2, TSPYL4, HAND2, AP1S1, NEDD4L, GXYLT1, POGK, PLXNA4, NETO1, NCK2, PPP2R5A, ZNF148, MCTP1, KLF4,
DDX17, KAT6A, NMT2, LRCH1, VPS45, SEC61A1, SMYD4, SEC62, CT62, SLC6A13, EYA4, KDELR2, IL6ST, MAGI2, HIVEP2, GAS2L1, KIF3B, PNP, FAM107B, WASL, PFN2, BSN, THRB, DLG1, CHAMP1,
POLA1, PTGR3, FGD4, SOX9, NFATC3, G2E3, RTN3, SNAI2, RMDN2, GCLC, FBXW7, SLC39A9, ZZZ3, SCD, BCLAF3, LMBR1, PTPRS, SLC8A2, PDCD4, FZD7, CTBP2, SAMD8, FBXO22, RAP1B, TOMM70,
POU2F3, GLCE, KIAA0040, RNF44, ARHGEF3, EML3, PTMA, RAPGEF2, GRK3, EIF4E3, UBR5, HP1BP3, SERP1, LARP4, FUBP3, ZC2HC1C, SLC38A2, ANP32B, PTBP1, CAVIN2, NR1H3, LEF1, EHMT2, ARG2, SPATS2L,
SRSF3, DIPK1A, FOSB, GAK, SLC44A2, RAI1, YES1, PTPN1, SP2, PXYLP1, TEX2, ARF3, TENT5C, ASXL2, NCBP1, EEIG1, TBX3, LETM1, CASKIN2, TAOK3, PFKFB3, MAP4K2, MXD4, C2orf68, WBP1L,
KCNJ2, HMBOX1, ACAP2, PKD2, NRP2, SLC35F1, RAP1A, NALF2, DIP2A, ATP6V1B2, SDCBP, INTS2, MRPL52, MEIS1, NECAB1, ANKRD13A, SLC6A15, CORIN, NCOA1, SRXN1, ELMO1, TECPR2, HSPE1, SLC24A4, TGFBR3,
SGIP1, UBE2R2, ZMYND11, MGAT4A, GNPTAB, IGFBP5, KLHL5, MTX1, STX12, MARCKS, DMPK, CASK, PRRC1, GPR158, RUNDC3B, FBXO33, PLCG1, RICTOR, GADL1, LSMEM2, MICOS10, DAAM1, TMEM259, SCAI, PTPN14,
ZNF146, ARL3, COG3, ARHGAP21, MTMR12, MYOCD, GTF2B, KHSRP, PLAG1, MPZ, MAF, STAG2, CREBL2, TMT1A, PHKG2, ATG14, PEX2, SMAD4, SMARCC1, SEMA6D, EP400, RNF138, PWWP3B, EIF1AD, PIAS3,
PEA15, VEGFA, PIM1, RCAN2, CPA4, KCTD13, PIK3C2B, CAP1, AIF1L, PIK3C2A, SYT1, RNF157, ISL2, KLHL15, DLC1, FAM91A1, NOTCH3, ZBTB7B, LIFR, LGI2, CREB5, KDM5C, ANKRD23, ADAM12, PHC2,
MINK1, ABCA1, TCF20, SLC2A13, OTUD1, TIMP3, DAP, PIK3R3, TRAPPC14, UBN1, GABBR2, OSBP, SH3GL1, GPR85, DGKE, ZFP36L2, CDK9, BLCAP, NFAT5, SMG1, COL4A3, GNPNAT1, RETREG2, HOXC13, NAALADL2,
MTPN, DDX3X, RERE, CALM1, PAX8, VAT1, SELENOT, ARHGEF18, GMFB, TMX1, SYNCRIP, RNF141, SOX6, CCND1, CCND2, PRDM16, HIGD1A, OLFML2A, BAIAP2, DGKG, ZBTB8A, CRAMP1, SLC16A3, POLDIP3, NUP50,
WNK3, LRAT, SLC39A10, SYNRG, NPAS3, LIN7C, FAF2, COX18, GDF6, IPO9, PEAK1, TLK2, VAMP2, OTUD5, TBC1D5, NRCAM, SLC8A1, TAB3, MAPKBP1, ARHGAP31, ARHGAP23, SYT13, FBXL20, PYGO2, ORAI3,
CTNND2, ROGDI, PGAM1, SLC25A1, MRTFA, KRAS, ZFHX4, ZC3HAV1, MOB3C, FOXP1, FRAS1, SLC7A14, G3BP2, PDRG1, RAB8A, PARVA, PHIP, AMOTL2, TFE3, GLYR1, SLC23A2, AMOT, HIC2, ZNF236, VGLL4,
RBBP4, NR3C1, DCLK1, ABL2, ATP2B4, SLC25A25, ZXDB, EML4, ACVR2B, WBP2, NCOA3, RNF40, PPP1R3B, PTPRD, NR4A3, VEZF1, TRPS1, MPP7, HDAC4, ATP5MF-PTCD1, RAB3B, PTCD1, PAPOLG, GAREM1, RYBP,
NGFR, YPEL2, DENND11, VAPA, TSPAN9, UBE2QL1, ERC1, TNPO1, SEC22C, NADK, PAFAH1B1, RUNX1, ANKRD13C, PARM1, SLC35B4, CRIM1, DNAJC5, FAM168B, NSD1, PAX6, WIPI2, ARID2, CPSF7, C3orf70, SRRM4,
RRAGD, RALGAPB, MAPK1, ZBTB21, SYT2, PFKFB2, WASF2, ABI2, CELSR3, SLC31A1, GSK3B, BMF, GOSR1, CAPRIN1, AGO1, SMAD2, MRTFB, GPR83, OSBPL8, SH3TC2, RIC3, EYA3, CDON, ZFP91, BCL11B,
ZNF652, RORA, TAOK1, PAX7, SP1, ENTPD7, PHLPP2, GATAD2A, DNAL1, TXLNG, DCP2, QKI, CDK6, FZD4, CALN1, JCAD, KLF13, ZC3H7B, SLC7A6, TNRC6B, NDST1, KDSR, MRAS, ZNF516, SLC7A2,
FKTN, RIMS4
